Organism: Homo sapiens
Source: Enrichr library BioPlex 2017
Set type: proteins that physically interact with the named protein or belong to its complex
Resource: http://bioplex.hms.harvard.edu/

Genes (11):
- ADAM32 (ADAM metallopeptidase domain 32)
- CD1B (CD1b molecule)
- GPHA2 (glycoprotein hormone subunit alpha 2)
- INSL5 (insulin like 5)
- LYZL1 (lysozyme like 1)
- LYZL2 (lysozyme like 2)
- PTPRK (protein tyrosine phosphatase receptor type K)
- SCGB1D4 (secretoglobin family 1D member 4)
- SLAMF1 (signaling lymphocytic activation molecule family member 1)
- TMEM25 (transmembrane protein 25)
- VEGFD (vascular endothelial growth factor D)

Set: ADAM9
